Organism: Homo sapiens
Source: Enrichr library DisGeNET
Set type: genes associated with a disease
Resource: https://www.disgenet.org

Genes (20):
SLC33A1, POLR3A, GLUL, DARS1, SPTAN1, AARS1, GDAP1, PURA, BCAP31, POLR1C, GAN, ADSL, TBCD, SNIP1, PYCR2, DDOST, PEX13, POLR3B, QARS, RMND1

Set: CNS hypomyelination
